# (2E)-Dodecenoyl-CoA

Organism: Homo sapiens
Source: Harmonizome dataset HMDB Metabolites of Enzymes
Set type: metabolite
Association: protein-metabolite associations by manual literature curation
Measurement: association by literature curation

Genes (104):
HADHA, SLC27A5, AGPAT4, AWAT1, PECR, FAR1, BRD1, BCKDHA, ACSM2A, PPARD, EHHADH, FAR2, GPAT3, ACSL4, ACBD3, FABP2, ACBD5, AGPAT2, FABP3, ACSM6, MECR, ACBD7, DGAT1, ACSBG1, ACOT9,
TRMO, ACAD9, DBI, LCLAT1, AGPAT1, PPARA, GLYATL2, ACADL, DGAT2L6, AGPAT5, ACOT2, ACBD6, ACSM2B, ACSL5, BCKDHB, ECI2, AASDH, ACOT4, LIPC, ACAA2, AGPAT3, ACADS, ACSF3, NUDT7, ACADVL,
ECHS1, ACOT11, ACOT8, SOAT1, ALDH6A1, ACBD4, MOGAT3, ACAD8, ACSM5, GPAM, ACOT1, ACSBG2, SOAT2, SLC27A1, DGAT2, ACADSB, GPAT2, GLYAT, IVD, GNPAT, ACSM1, DBT, ACSM3, MOGAT2, GLYATL1,
BAAT, ACSL6, GPAT4, ACSF2, MOGAT1, HADHB, LPCAT4, ACAD11, SCD, PPARG, SLC27A3, LPCAT1, GCDH, ACOX1, ECI1, ACOX2, LPCAT3, ACOXL, ACAD10, ACADM, ACAA1, ACOX3, ACSM4, ACOT7, ACSL3,
ACSL1, AWAT2, SLC27A2, SLC27A4

Link: http://www.hmdb.ca/metabolites/HMDB03712
